Abnormal Optic Nerve Morphology MP:0001330
Mus musculus, Enrichr library MGI Mammalian Phenotype Level 4 2024

Set type: genes associated with a phenotype
Resource: http://www.informatics.jax.org/

Genes (44):
Trp53, Pax6, Slc17a5, Ssr2, Opa3, Mal, Prkab1, Lmx1b, Rpl24, Bcl2, Fyn, Plp1, Vax1, Gucy1a1, Cisd2, Nav2, Pxdn, Sod2, Slc1a3, THUMPD3-AS1, Pou4f2, Ntrk2, Sptbn4, Atoh7, Gdf11,
Bmp4, Scn1b, mt-Nd6, Pax2, Dcc, Olfm2, Opa1, Barhl2, Vsx2, Nr1h2, Scyl1, Nkx6-2, Rax, Mcoln1, Pomgnt1, Slc4a3, Otx2, Fa2h, Nr2e1
